Organism: Schizosaccharomyces pombe
Source: PomBase single-locus phenotype annotations

Genes whose perturbation gives this phenotype (8):
- cdc42 (Rho family GTPase Cdc42): cdc42-T17N (amino_acid_mutation, Overexpression, microscopy) PMID:7923372; cdc42-G12V (amino_acid_mutation, Overexpression, microscopy) PMID:10628977
- ogm4 (ER membrane O-mannosyltransferase Ogm4): ogm4delta (deletion, microscopy) PMID:15809069
- nak1 (PAK-like kinase Nak1): orb3-167 (nucleotide_mutation, Not assayed or wild type, microscopy) PMID:15731009
- pob1 (Boi family protein): pob1+ (wild_type, Overexpression, microscopy) PMID:10436025
- cka1 (serine/threonine protein kinase Cka1): cka1-372 (amino_acid_mutation, Not assayed or wild type, microscopy) PMID:30635402
- kin1 (MARK/PAR-1 kinase Kin1): kin1::LEU2 (disruption, Not assayed or wild type, microscopy) PMID:2236039
- fim1 (fimbrin): fim1delta (deletion, microscopy) PMID:11294907
- scd1 (RhoGEF Scd1): scd1delta (deletion, microscopy) PMID:7923372; scd1delta (deletion, microscopy) PMID:10628977

Further genes annotated to more specific terms (16):
- tor1 (TORC2 serine/threonine protein kinase Tor1)
- tip41 (TIP41 type 2a phosphatase regulator Tip41)
- rho1 (Rho family GTPase Rho1)
- pab1 (serine/threonine protein phosphatase PP2A regulatory subunit B-55 Pab1)
- ppa2 (serine/threonine protein phosphatase PP2A catalytic subunit Ppa2)
- shk1 (PAK-like kinase Shk1)
- dri1 (RNA-binding protein involved in heterochromatin assembly Dri1)
- bgs4 (cell wall and secondary septum 1,6 branched 1,3-beta-glucan synthase catalytic subunit Bgs4)
- rho2 (Rho family GTPase Rho2)
- ags1 (cell wall alpha-1,3-glucan synthase Ags1)
- sts5 (Dis3L2-like 3'-5'-exoribonuclease)
- ypa2 (serine/threonine-protein phosphatase 2A activator 2)
- orb6 (serine/threonine protein kinase Orb6)
- cwg2 (geranylgeranyltransferase type 1 beta subunit Cwg2)
- bgs1 (primary septum and spore wall linear 1,3-beta-glucan synthase catalytic subunit Bgs1)
- for3 (formin For3)

Phenotype: spherical vegetative cell
A cell morphology phenotype observed in the vegetative growth phase of the life cycle in which a cell is formed in the shape of a sphere.
Identifier: FYPO:0000129
Synonyms: orb during vegetative growth; spherical cells during vegetative growth
Parent terms: is a spheroid vegetative cell; is a spherical cell
Child terms with annotated genes: swollen spherical vegetative cell (1); viable spherical vegetative cell (13); inviable spherical vegetative cell (9)
